# actin filament (GO:0005884)

Organism: Saccharomyces cerevisiae
Source: YeastEnrichr library GO Cellular Component 2018
Set type: genes annotated to a Gene Ontology cellular component

Genes (11):
BNI1, VRP1, TPM2, CAP2, SAC6, ABP140, CAP1, TWF1, LAS17, ACT1, AIP1
